Organism: Homo sapiens
Source: DGIdb

Targets (8):
- CDK9 (cyclin dependent kinase 9): inhibitor; GuideToPharmacology
- CDK1 (cyclin dependent kinase 1): inhibitor; GuideToPharmacology
- CDK5 (cyclin dependent kinase 5): inhibitor; GuideToPharmacology
- MPHOSPH8 (M-phase phosphoprotein 8): DTC
- CDK4 (cyclin dependent kinase 4): inhibitor; GuideToPharmacology
- CDK7 (cyclin dependent kinase 7): inhibitor; GuideToPharmacology
- GMNN (geminin DNA replication inhibitor): DTC
- CDK2 (cyclin dependent kinase 2): inhibitor; GuideToPharmacology

Compound: CGP74514A
